mesothoracic tibial apical bristle
Drosophila melanogaster, FlyBase phenotype annotations (phenotypic class, or the anatomical structure affected)

Longer and thicker bristle without bracts in the anterior compartment, on the ventral distal region of the mesothoracic tibia, near the joint with the first tarsal segment. It is part of the longitudinal bristle row 8 and it is surrounded by 4 or 5 spur bristles.

Identifier: FBbt:00004392
Synonyms: T2 AB
Parent terms: is a microchaeta; is a mesothoracic leg mechanosensory bristle; part of mesothoracic tibia

Genes whose perturbation gives this phenotype (6):
- Abd-B (Abdominal B): Abd-B<unspecified> (cell autonomous, ectopic, somatic clone) PMID:11152632
- Gug (Grunge): Gug<35> (somatic clone) PMID:11874908
- hth (homothorax): hth<Meis1-P2> (ectopic, somatic clone) PMID:11520984
- N (Notch): N<55e11> (heat sensitive) PMID:10357942; N<l1N-ts1> (heat sensitive) PMID:10357942
- Ubx (Ultrabithorax): Ubx<1> (ectopic, somatic clone) PMID:12000797
- wg (wingless): wg<l-12> (heat sensitive) PMID:12114628
